# short-chain fatty acid transport

Organism: Mus musculus
Source: Gene Ontology annotations
Aspect: biological process
Evidence codes: IEA electronic annotation; ISO sequence orthology

The directed movement of short-chain fatty acids into, out of or within a cell, or between cells, by means of some agent such as a transporter or pore. A short-chain fatty acid has an aliphatic tail containing fewer than 6 carbons.

Genes annotated directly (1):
- Cd36 (CD36 molecule): involved in, IEA; ISO

Genes annotated directly: involved in, IEA (6):
Slc22a19, Slc22a26, Slc22a29, Slc22a27, Slc22a28, Slc22a30

Further genes annotated to more specific terms (1):
- Slc5a8 (solute carrier family 5 (iodide transporter), member 8)

Identifier: GO:0015912
Parent terms: is a fatty acid transport
Child terms with annotated genes: short-chain fatty acid transmembrane transport (1)
